Organism: Mus musculus (genes given as human orthologs)
Source: Harmonizome dataset MPO Gene-Phenotype Associations
Set type: phenotype
Association: gene-phenotype associations from phenotyping studies of knockout mice
Measurement: association by various assays depending on phenotype

Genes (28):
ALDH2 CACNA1B CCL13 CCL3L3 CCR2 CCR5 CRHR1 DRD2 DRD3 EPS8 FAAH GNAS GPR26 GRIA3 GRIN1 GRM5 NOS1 NPY1R NPY2R POMC PPP1R1B PRKCG SLC18A2 SLC29A1 SLC6A1
TAOK2 TRPV1 UNC79

Gene set: abnormal alcohol consumption
aberrant behavioral-related or physiological-related intake of alcohol into the body (Mammalian Phenotype Ontology, MP_0001425)
Link: http://www.informatics.jax.org/searches/Phat.cgi?id=MP:0001425
